NUAK1 (NUAK family kinase 1)
Homo sapiens, KEA3, Cheng.PPI library

Content: binding partners compiled by Cheng and colleagues

Interacting proteins (9):
- CASP6 (caspase 6)
- IGHA2 (immunoglobulin heavy constant alpha 2 (A2m marker))
- KRT77 (keratin 77)
- LATS1 (large tumor suppressor kinase 1)
- PRKAR1A (protein kinase cAMP-dependent type I regulatory subunit alpha)
- PRPSAP1 (phosphoribosyl pyrophosphate synthetase associated protein 1)
- S100A8 (S100 calcium binding protein A8)
- TP53 (tumor protein p53)
- USP9X (ubiquitin specific peptidase 9 X-linked)
